Gene set: smn-gemin2 complex
Species: Homo sapiens
Database: Harmonizome dataset COMPARTMENTS Text-mining Protein Localization Evidence Scores
Description: A protein complex that contains the survival motor neuron (SMN) protein and Gemin2; may form the stable core of the larger SMN complex. (Gene Ontology, GO_0034718)
Set type: cellular component
Association: protein-cellular component associations from automated text-mining of biomedical literature
Measurement: association by text-mining

Genes (10):
- GEMIN8 (gem nuclear organelle associated protein 8)
- GEMIN7 (gem nuclear organelle associated protein 7)
- GEMIN6 (gem nuclear organelle associated protein 6)
- GEMIN5 (gem nuclear organelle associated protein 5)
- STRAP (serine/threonine kinase receptor associated protein)
- SNRPD1 (small nuclear ribonucleoprotein D1 polypeptide)
- SMN2 (survival of motor neuron 2, centromeric)
- CBS (cystathionine beta-synthase)
- RAD51 (RAD51 recombinase)
- FGF2 (fibroblast growth factor 2)
